# developmental and epileptic encephalopathy 78

Organism: Xenopus laevis
Source: Alliance of Genome Resources disease annotations
Evidence codes: IEA electronic annotation

A developmental and epileptic encephalopathy characterized by onset in the first days or weeks of life of refractory seizures followed by severely impaired intellectual development that has material basis in heterozygous mutation in the GABRA2 gene on chromosome 4p12.

Associated genes (2):
- gabra2.L (gamma-aminobutyric acid (GABA) A receptor, apha 2 L homeolog): implicated via orthology, IEA based on GABRA2 (Hsa)
- gabra2.S (gamma-aminobutyric acid (GABA) A receptor, apha 2 S homeolog): implicated via orthology, IEA based on GABRA2 (Hsa)

Identifier: DOID:0112214
Synonyms: DEE78; early infantile epileptic encephalopathy 78; EIEE78
Parent terms: is a early infantile epileptic encephalopathy; is a autosomal dominant disease; is a developmental and epileptic encephalopathy
